# FOXP3 (forkhead box P3)

Organism: Homo sapiens
Source: ChEA3 tissue library, osteoblast
Content: genes co-expressed with the factor in samples of this tissue

Co-expressed genes (299):
TULP3, SMAP2, CLCF1, NDEL1, PLOD3, SLC7A1, C11orf24, EVL, RRBP1, EMC1, SEC24D, ARF6, FAM171A1, POFUT1, MOB3A, ITGA5, TMEM256-PLSCR3, USP7, TMEM214, GANAB, HCN2, SEPTIN9, QSOX1, CREB3L1, EIF4G1,
SH3BGRL3, SRPRA, GAREM2, NAV1, PLPPR2, GPR75, SLC35A2, ENTPD6, CKAP4, TBC1D25, ENTPD5, GALNT2, WIZ, FAM234A, RIPOR1, CARM1, WIPF2, DAGLA, KMT5A, KLF7, FOXJ2, SYVN1, DLGAP4, EHD2, GNPNAT1,
P4HB, TICAM1, SMG7, SPRYD3, TXNDC5, SEC61A1, CHSY1, TGFB1, HSPA5, SERTAD2, AC008522.1, SEC16A, MAGED1, SPRED3, ANKRD11, TNS1, PIAS3, SH3RF1, SPEN, ZNF217, ULBP3, CCDC9, TLCD3A, ADAMTSL1, GALNT18,
FKBP10, ATOSB, CAPZB, MORC2, TMEM131, ATP10A, ZNF697, GALNT4, GOLIM4, GARS1, MPRIP, RUSC2, VKORC1L1, CHAMP1, PICALM, BAIAP2L2, ARHGAP1, CREB3L2, PDIA3, MYADM, SNAPC2, SH3KBP1, CCDC92, ELF4, IWS1,
GOLGA2, DOK5, ENG, BET1L, GBF1, DOT1L, JRKL, BICD1, TPD52L2, NOMO1, NFYA, DIRAS1, CCNK, RPN2, GNB1, MED14, GPAT4, TENT4A, TRAK1, ZYX, LRRFIP1, RCOR1, SP2, RTL9, TLN1,
PREP, MBTPS2, RHBDD1, PLCB3, FURIN, STX2, PRAF2, COL5A3, POM121C, RTL8B, XPO6, FTSJ1, KLF6, YWHAH, ARCN1, KCTD10, MTF1, GLYR1, CTA-963H5.5, ELOVL1, CDC42BPB, STT3A, PRMT2IP, DGCR8, ATG9A,
NRBP1, UBQLN2, SLC39A7, ADCY7, XYLT1, MCM3AP, FICD, PPRC1, DOCK6, AGK, RP5-1142J19.2, LOXL2, RNF216P1, EFEMP2, NLN, VAV2, FCRLB, DUSP18, CDYL2, POM121, SLX4, PCDHGC5, MICAL2, RCN3, SSC5D,
CALU, MPP3, KLF10, WASF2, TESK1, SUN2, COL6A1, UBP1, LRRC73, PRRC1, SMURF1, WDR1, TMEM254, LPCAT4, NECTIN1, NPAS4, PAK2, PACS1, SERTAD3, FOXC2, SCAMP2, PPP1R18, ATF7, ERC1, CAMKK2,
ANKRD52, TLE3, POFUT2, TMEM184B, BCL9, CHST3, SLAIN2, ZFP69B, KCTD15, LTBP1, PITPNM2, PNMA1, FAM156B, RBBP6, SLC38A12, RERE, SPOCD1, P3H1, PROSER1, TAFA5, OLFM2, ZNF532, KDELR2, BACE1, ZNF239,
R3HDM4, MIER2, ZNF155, PHF13, RAB3A, SEC24B, B4GALT2, ZDHHC5, CEP170B, GOLGA8VP, RNF111, SEC24A, ABC13-47488600E17.1, ZBTB21, RP11-265B8.5, ATP13A2, CDR2L, PITRM1, LMAN1, ELOA, NOTCH3, OXSR1, CLSTN1, ZBTB45, HRCT1,
ZDHHC9, FGFRL1, SPRED2, ARR3, AC141586.5, SLC35E1, CHMP7, AMMECR1L, PPP1R12A, BMERB1, PIGT, FSCN1, CCT8P1, COL6A2, U47924.6, TOM1L2, WBP1LP2, COG7, THY1, TUBB3, MSANTD3-TMEFF1, EHBP1L1, TRAF3, XKR8, MYO9B,
CAPN2, CCNYL1, TAF5L, NFATC1, MTPN, ZNF41, ARID1A, SNAI1, CCIN, CCDC47, GPATCH8, MED1, SLC1A5, TXNDC11, TGFBI, SEC14L1P1, BMAL1, OSTF1, ATP6V1C2, UGDH, KCTD5, CYB5R3, DUSP2, COX10
